skeletal muscle organ development (GO:0060538)
Danio rerio, FishEnrichr library GO Biological Process 2018

Set type: genes annotated to a Gene Ontology biological process

Genes (51):
- apobec2a (apolipoprotein B mRNA editing enzyme catalytic subunit 2a)
- apobec2b (apolipoprotein B mRNA editing enzyme catalytic subunit 2b)
- atp1a2a (ATPase Na+/K+ transporting subunit alpha 2a)
- bag3 (BAG cochaperone 3)
- cdkn1a (cyclin dependent kinase inhibitor 1A)
- col15a1a (collagen, type XV, alpha 1a)
- cryaba (crystallin, alpha B, a)
- cryabb (crystallin, alpha B, b)
- dag1 (dystroglycan 1)
- disp1 (dispatched RND transporter family member 1)
- dmd (dystrophin)
- fxr1 (FMR1 autosomal homolog 1)
- gfpt1 (glutamine--fructose-6-phosphate transaminase 1)
- golga2 (golgin A2)
- hmgcra (3-hydroxy-3-methylglutaryl-CoA reductase a)
- hspg2 (heparan sulfate proteoglycan 2)
- itga6a (integrin subunit alpha 6a)
- itga7 (integrin subunit alpha 7)
- kif5ba (kinesin family member 5B, a)
- kif5bb (kinesin family member 5B, b)
- lama2 (laminin subunit alpha 2)
- large1 (LARGE xylosyl- and glucuronyltransferase 1)
- ldb3a (LIM domain binding 3a)
- msc (musculin (activated B-cell factor-1))
- mstnb (myostatin b)
- mtm1 (myotubularin 1)
- myf6 (myogenic factor 6)
- myod1 (myogenic differentiation 1)
- myog (myogenin)
- myot (myotilin)
- nfixa (nuclear factor I/Xa)
- popdc1 (popeye domain cAMP effector 1)
- popdc2 (popeye domain cAMP effector 2)
- popdc3 (popeye domain cAMP effector 3)
- ppargc1a (peroxisome proliferator-activated receptor gamma, coactivator 1 alpha)
- qkia (QKI, KH domain containing, RNA binding a)
- rbm24a (RNA binding motif protein 24a)
- rbm24b (RNA binding motif protein 24b)
- six1a (SIX homeobox 1a)
- six1b (SIX homeobox 1b)
- slc8a4a (solute carrier family 8 member 4a)
- smad4a (SMAD family member 4a)
- smyd2a (SET and MYND domain containing 2a)
- smyd3 (SET and MYND domain containing 3)
- sox6 (SRY-box transcription factor 6)
- stac3 (SH3 and cysteine rich domain 3)
- synpo2la (synaptopodin 2-like a)
- synpo2lb (synaptopodin 2-like b)
- tcf21 (transcription factor 21)
- ttn.2 (titin, tandem duplicate 2)
- unc45b (unc-45 myosin chaperone B)
